DBX1 (developing brain homeobox 1)
Homo sapiens, ChEA3 tissue library, liver

Content: genes co-expressed with the factor in samples of this tissue

Co-expressed genes (300):
RP11-344N17.6, DDX43P1, RP11-346J10.3, RP5-1106H14.1, RP11-451O18.1, ERHP1, RBMXL3, RP11-185O21.1, RP5-1121H13.1, RP11-584P21.4, CYCSP35, RP11-308D16.1, FAF2P1, MAPK6P4, SUMO2P6, MTCYBP15, AC009506.2, RP11-708H21.1, RP11-54I5.1, ATP5PBP7, AC104297.1, KRTAP5-4, RP11-435I10.5, CTD-2033A16.2, RP5-862P8.3,
HTATSF1P1, RP11-612J15.3, RP3-425C14.7, AFG3L2P1, VDAC1P6, RP3-468K18.7, EIF1AXP2, KB-1247B1.1, UBTFL9, KCNK16, RPS6P7, RP11-358L22.2, RP5-994D16.11, OR2A13P, RP11-820K3.2, GS1-304P7.2, CYP2T3P, RP3-468K18.5, KIAA1210, RP11-146N23.1, THEM7P, APOOP1, RPL9P16, HMGN1P14, RP11-451G4.2,
RP11-350G24.2, RP11-503N18.5, RP11-28P17.3, ATP4A, ZNF66, UBE2V1P2, ZNF284, RP11-43P5.1, RPL3, CTD-2049O17.1, RPGRIP1, CELF5, OR7E148P, CTD-2554C21.1, LLNLF-187D8.1, RP11-93O17.2, PCDHB1, AC007325.3, AC023491.1, PTCHD3P3, RP11-477G18.1, OR52W1, TRIML2, AC080125.1, CPEB1,
EEF1GP7, RPS2P45, SYT14, PPIL6, SLC60A2P1, ADRB1, HOXD12, LRRC37A, RP11-537I16.2, RP4-713B5.2, MARCKSL1P1, CTD-2062F14.2, RP11-552E4.3, FAM110D, NEK8, CSF2RA, H3C9P, RPL6P21, MYOG, FBXL17, EYA1, MYO3B, CACNA1A, PCNX2, RP11-529H22.1,
RPS3AP46, NPM1P46, DCLRE1C, DNAJB5P1, TRIM72, SERAC1, GCM1, RP5-928E24.4, HNRNPKP4, PIGX, ANKRD20A18P, BTF3L4P1, AC003002.6, RNASEH2B, CNKSR2, RP11-346C16.1, CD3G, ZSCAN23, ALG14, USF1, C19orf44, GBP1P1, AC083899.1, AC004386.4, FAM110B,
GDPGP1, SPATA31F1, VDAC1P7, FGF18, ZNF268, ZNF688, CDC42SE1, ZNF70, SLC26A4, MTHFD2P1, KLHL1, BCDIN3D, DCUN1D3, GPR85, KLHL30, KXD1, CFAP157, CDKL1, RAD52, RP11-154D6.2, GABBR2, TOX4, CHCHD4P5, RNASEH1, KCNA4,
ELAVL3, TRO, WNT3, SCRG1, RPL23A, RSRC1, TRIM41, EFR3B, LMO3, PPM1N, PCDHA8, RPL34P18, ZNF587P1, RPL7AP64, COX11P1, CTD-2299E8.1, REC114, EMX2, PARD6B, RP11-480I12.2, DPP6, MTND1P8, TFAP2B, ZNF546, CNR2,
GPATCH2, ARHGAP44, RP4-569D19.5, IL5RA, MAGED4, FAM76A, SENP2, ZNF333, MIMS1, LNP1, RP11-140L24.3, FGF8, SLC25A48, RBM14-RBM4, RP11-161H23.8, CEP83, ANKRD13D, TIAL1, RP11-540D14.8, RP11-112L18.1, RPSAP63, CHST5, NOP56, AC069368.3, TIMM50,
NOP58, ZNF100, RP11-113I24.1, UBTFL11, GRM3, BLTP3A, SHOX, TNFRSF13C, ZNF280A, RP11-354K4.1, SFI1, RP11-111M22.2, AC069213.4, SCUBE1, NUTM2HP, LRRC4C, AC091493.1, SUZ12P1, HAUS5, ZNF320, C10orf67, SMARCC2, AP004290.1, ZNF527, GRIA4,
CTC-559E9.13, RP11-701H24.9, ZNF280B, CEP152, SLC30A7, CABYR, SLITRK4, PHB2, RAD51C, ZNF652, C16orf54, RBMXL2, GRM7, C1QTNF8, PGBD4, FSD2, MTND5P19, ZNF414, SNHG33, MS4A2, ZNF26, RPSAP37, RP11-340E6.1, U2AF1L4, CDC5L,
RPS20P10, SAMD13, PLAG1, SPMIP8, HSD3BP2, ZDHHC15, GJD2, RAD54L2, MMACHC, SAPCD2P3, RHD, PRSS55, MSX1, NXPE1, RP11-210N13.1, NMD3, CSKMT, PDGFRL, RP11-480G7.2, DNAJB12, RP11-117N2.2, KCNJ3, RBFOX3, CCNDBP1, MED15P9,
GDAP2, VAMP2, RP11-618N24.1, CTC1, CTD-2086L14.1, MORF4L1P1, ZNF285, CACNA1D, SLITRK2, PSG2, ATP8A2, ROR1, MRPL37P1, SNHG32, TNFSF13B, SETP5, CRB1, COX20P1, SCAND3, RP11-40F6.1, ATP1B1P1, DLX6, AP004289.2, ALX1, FAM90A2P
